Organism: Homo sapiens
Source: Enrichr library Rare Diseases GeneRIF Gene Lists
Set type: genes associated with a disease
Resource: https://www.ncbi.nlm.nih.gov/gene/about-generif

Genes (120):
ADAMTSL4 ALPL ALX4 ANOS1 ASXL1 ASXL3 B3GAT3 BBS9 BCL6 BCOR BGLAP BMP2 BRAF CASR CBL CDC45 CHST3 COL1A1 COL3A1 COLEC10 COLEC11 CYP1A2 CYP26B1 DMPK DPH1
DUSP6 EFNA4 EFNB1 ERBB2 ERF EZH2 FAM20C FBN1 FGF1 FGF10 FGF2 FGF3 FGF4 FGF8 FGF9 FGFR1 FGFR2 FGFR3 FGFRL1 FLNA FNDC3B FOSL1 FREM1 GCK GLI3
GLIS3 GPC1 GPC3 IFNL3 IFT122 IFT140 IFT172 IFT52 IGF1 IGF1R IHH IL11 IL23R IRS1 ITGA5 JUN KANSL1 KAT6A KAT6B KLF1 KLHL7 KMT2D KRAS LMX1B MAP2K2
MASP1 MASP2 MCPH1 MED13L MEGF8 MSX2 NELL1 NFIA P4HB PDGFRA PDLIM7 POLR1F POR PPP1CB PTH2R PTPN11 RAB23 RBP4 RECQL4 RSPRY1 RUNX2 SATB2 SEC24D SIX2 SKI
SLC25A24 SMAD6 SMC1A SMN1 SMO SP7 SPAG17 SPECC1L TCF12 TGFB1 TGFBR1 TGFBR2 TNFRSF11B TP53 TWIST1 WDR19 WDR35 WIF1 ZIC1 ZNF462

Gene list: Craniosynostosis
